# AV node cell to bundle of His cell communication (GO:0086067)

Organism: Homo sapiens
Source: miEAA, GO Annotations indirect mature

microRNAs (5):
- hsa-miR-192-5p
- hsa-miR-26b-5p
- hsa-miR-296-3p
- hsa-miR-342-3p
- hsa-miR-375-3p
